Factor: ZIC5 (Zic family zinc finger 5) (part 1 of 4)
Species: Homo sapiens
Database: GTRD 20.06
Method: at least one ChIP-seq meta-cluster of the factor in the promoter, -1000 to +100 bp from the transcription start site

Bound genes (12058):
A2M-AS1, AAAS, AACS, AADAT, AAGAB, AAK1, AAMDC, AAMP, AANAT, AAR2, AARS1, AARS2, AATBC, AATF, ABAT, ABCA17P, ABCA2, ABCA3, ABCA5, ABCA7, ABCB10, ABCB6, ABCB8, ABCB9, ABCC10,
ABCC11, ABCC3, ABCC4, ABCC5, ABCC5-AS1, ABCC8, ABCD3, ABCE1, ABCF1, ABCF2, ABCG2, ABCG4, ABHD11, ABHD12, ABHD12B, ABHD14A, ABHD14A-ACY1, ABHD14B, ABHD16A, ABHD17A, ABHD17B, ABHD17C, ABHD2, ABHD3, ABHD5,
ABHD6, ABHD8, ABI2, ABITRAM, ABL1, ABL2, ABLIM2, ABLIM3, ABR, ABRAXAS1, ABT1, ABTB1, ABTB2, ABTB3, AC000120.1, AC002310.2, AC002401.3, AC002456.1, AC002470.1, AC002553.2, AC003043.1, AC003965.2, AC004156.1, AC004233.2, AC004466.2,
AC004471.1, AC004522.3, AC004771.3, AC004771.4, AC004803.1, AC004825.2, AC004839.2, AC004895.1, AC004908.2, AC005256.1, AC005288.1, AC005324.5, AC005332.1, AC005332.4, AC005342.1, AC005486.1, AC005523.1, AC005614.1, AC005625.1, AC005696.1, AC005746.3, AC005779.2, AC005785.1, AC005786.2, AC005837.4,
AC005912.2, AC005920.1, AC006058.1, AC006441.4, AC006483.2, AC006504.7, AC006511.4, AC007014.2, AC007029.1, AC007250.1, AC007375.3, AC007405.3, AC007656.2, AC007663.3, AC007834.1, AC007881.3, AC008060.4, AC008115.1, AC008115.3, AC008403.3, AC008406.3, AC008572.1, AC008622.2, AC008641.1, AC008667.1,
AC008667.3, AC008667.4, AC008686.1, AC008734.2, AC008735.1, AC008735.2, AC008736.2, AC008738.1, AC008763.1, AC008764.6, AC008870.3, AC008897.2, AC009061.1, AC009093.2, AC009093.4, AC009093.6, AC009097.2, AC009097.4, AC009118.2, AC009119.2, AC009126.1, AC009133.4, AC009139.1, AC009309.1, AC009495.3,
AC009720.1, AC009812.1, AC009831.1, AC009961.1, AC010223.1, AC010271.2, AC010325.2, AC010327.5, AC010333.3, AC010336.1, AC010422.2, AC010504.1, AC010735.2, AC010761.2, AC010761.5, AC010761.6, AC010768.4, AC010913.1, AC010969.1, AC010973.2, AC010997.2, AC010997.3, AC010997.5, AC011466.1, AC011511.3,
AC011815.1, AC012306.2, AC012313.7, AC012313.9, AC012317.1, AC012358.3, AC012485.1, AC012531.1, AC012615.1, AC012645.4, AC012676.3, AC013394.1, AC013565.3, AC013726.1, AC015712.1, AC015795.1, AC015802.4, AC015813.4, AC015878.2, AC015917.2, AC016257.1, AC016405.2, AC016773.1, AC016999.1, AC017083.1,
AC017100.1, AC017104.1, AC018521.3, AC018761.2, AC018926.2, AC019131.1, AC020659.2, AC020765.2, AC020910.5, AC020922.4, AC020978.4, AC021016.3, AC021188.1, AC021491.1, AC022007.1, AC022098.2, AC022113.1, AC022154.1, AC022182.1, AC022364.1, AC022509.4, AC022613.2, AC022784.3, AC023300.1, AC023509.3,
AC023632.5, AC023790.2, AC024267.6, AC024651.2, AC025262.1, AC025287.2, AC026202.2, AC026202.3, AC026495.1, AC026691.1, AC026770.1, AC026803.2, AC026950.2, AC027031.2, AC027449.1, AC027575.2, AC027644.3, AC027682.6, AC027763.2, AC027801.1, AC027801.3, AC034102.6, AC034245.1, AC040914.1, AC044849.1,
AC048341.2, AC051619.7, AC051649.1, AC053503.5, AC055811.3, AC060234.3, AC064801.1, AC064805.1, AC064807.3, AC064836.3, AC067750.1, AC067930.1, AC068025.1, AC068234.3, AC068389.2, AC068418.1, AC068473.5, AC068580.1, AC068790.6, AC068831.6, AC069148.1, AC069213.1, AC073050.1, AC073314.1, AC073389.1,
AC073508.3, AC073842.1, AC073842.2, AC073957.1, AC074044.1, AC074050.2, AC074212.1, AC078802.1, AC078814.1, AC078846.1, AC078850.2, AC079305.1, AC079305.3, AC079313.2, AC079336.1, AC079447.1, AC079598.1, AC079610.1, AC079834.2, AC079949.1, AC079949.2, AC080013.5, AC083843.2, AC083880.1, AC084018.1,
AC084018.2, AC084346.1, AC084809.1, AC087239.1, AC087276.2, AC087289.2, AC087289.5, AC087392.5, AC089999.1, AC090115.1, AC090360.1, AC090510.2, AC090826.2, AC090844.2, AC091045.1, AC091271.1, AC092068.2, AC092119.3, AC092143.2, AC092468.1, AC092720.1, AC092807.3, AC092944.1, AC093152.1, AC093424.1,
AC093503.1, AC093512.1, AC093620.1, AC093904.1, AC094104.2, AC096649.1, AC097358.2, AC097372.1, AC097532.2, AC097639.1, AC098934.4, AC099398.1, AC099508.1, AC099524.1, AC099684.3, AC099811.5, AC100778.3, AC100791.1, AC100835.1, AC103564.1, AC103702.1, AC103952.1, AC104123.1, AC104187.1, AC104472.1,
AC104532.2, AC104564.2, AC104564.4, AC104662.2, AC105020.5, AC105105.3, AC105206.1, AC105275.1, AC106028.2, AC106820.4, AC108002.1, AC110285.5, AC110285.6, AC112236.2, AC114271.1, AC114489.1, AC114730.1, AC114956.1, AC114956.3, AC115102.1, AC116021.1, AC116312.1, AC116351.2, AC117394.2, AC118553.1,
AC119427.1, AC120498.9, AC121757.1, AC121761.2, AC124784.1, AC124861.1, AC125494.1, AC126696.1, AC126763.1, AC126773.6, AC127024.3, AC128687.2, AC128709.1, AC130343.2, AC131235.3, AC132872.1, AC133550.3, AC134043.2, AC134349.1, AC134682.1, AC134772.1, AC135012.2, AC135048.3, AC135050.4, AC135050.5,
AC135178.4, AC137590.2, AC137834.2, AC137936.1, AC138207.4, AC138466.1, AC138932.2, AC139149.1, AC139493.2, AC139530.1, AC139887.1, AC140725.1, AC142472.1, AC144450.1, AC144836.1, AC145285.3, AC145423.2, AC147067.1, AC211433.2, AC211476.2, AC233280.1, AC233992.3, AC239799.1, AC242426.2, AC242426.3,
AC243571.2, AC243585.2, AC243829.1, AC244453.2, AC245884.10, AC254629.1, AC254633.1, ACAA1, ACACA, ACAD10, ACAD8, ACAD9, ACADM, ACADS, ACADSB, ACADVL, ACAP2, ACAP3, ACAT1, ACAT2, ACBD3, ACBD4, ACBD5, ACBD7, ACCS,
ACD, ACE, ACER3, ACHE, ACIN1, ACLY, ACO1, ACO2, ACOT8, ACOT9, ACOX3, ACOXL, ACP1, ACP2, ACP6, ACP7, ACSF2, ACSF3, ACSL1, ACSL3, ACSL4, ACSS2, ACTB, ACTG1, ACTG1P25,
ACTL6A, ACTN1, ACTN1-DT, ACTN3, ACTN4, ACTR1B, ACTR2, ACTR3C, ACTR6, ACTR8, ACTRT2, ACVR1, ACVR1B, ACVR1C, ACVR2B, ACVR2B-AS1, ACY3, ACYP1, ACYP2, ADAD2, ADAD2-AS1, ADAM10, ADAM11, ADAM15, ADAM17,
ADAM22, ADAM9, ADAMTS10, ADAMTS14, ADAMTS15, ADAMTS2, ADAMTS6, ADAMTS7, ADAMTSL2, ADAMTSL3, ADAMTSL4, ADAMTSL5, ADAP2, ADAR, ADARB1, ADAT1, ADAT2, ADAT3, ADCK2, ADCK5, ADCY7, ADCY9, ADD1, ADD3, ADD3-AS1,
ADGRA2, ADGRA3P1, ADGRB2, ADGRE2, ADGRE3, ADGRE5, ADGRF3, ADGRG1, ADGRG3, ADGRG6, ADGRL1, ADGRL1-AS1, ADGRV1, ADH5, ADI1, ADIPOR1, ADIPOR2, ADISSP, ADK, ADM, ADM2, ADNP, ADNP2, ADORA1, ADORA2A,
ADORA2B, ADPGK, ADPRM, ADPRS, ADRA1B, ADRA2B, ADRA2C, ADRB1, ADRM1, ADSL, ADSS1, AEBP1, AEBP2, AEN, AF111167.1, AF111169.2, AF129408.1, AF131216.4, AF213884.3, AFAP1L1, AFDN, AFF1, AFF4, AFF4-DT, AFG2A,
AFG3L2, AFTPH, AGA, AGAP1, AGAP2-AS1, AGAP3, AGBL5, AGBL5-AS1, AGK, AGK-DT, AGL, AGO1, AGO2, AGO3, AGPAT1, AGPAT2, AGPAT3, AGPS, AGPS-DT, AGRN, AGTPBP1, AHCTF1, AHCY, AHDC1, AHI1-DT,
AHNAK, AHNAK2, AHRR, AIF1L, AIFM1, AIG1, AIMP2, AIRIM, AJ003147.2, AJ239328.1, AJM1, AJUBA, AK1, AK2, AK3, AK4, AK5, AK6, AK7, AK9, AKAP1, AKAP1-DT, AKAP10, AKAP12, AKAP13,
AKAP19, AKAP2, AKAP7, AKAP8, AKAP8L, AKAP9, AKIRIN1, AKR1B1, AKR1C3, AKR1D1, AKR1E2, AKR7A2, AKT1, AKT1S1, AKT2, AKT3, AKTIP, AL020996.1, AL021578.1, AL022157.1, AL022313.2, AL022313.4, AL023803.3, AL023806.1, AL031432.3,
AL031600.3, AL031665.2, AL031848.1, AL034428.1, AL035420.3, AL035701.1, AL049597.2, AL049612.1, AL049780.2, AL049796.1, AL050403.2, AL080276.2, AL109614.1, AL109811.4, AL109976.1, AL117335.1, AL117379.1, AL118558.3, AL121578.3, AL121612.1, AL121672.3, AL121761.1, AL121906.1, AL133396.2, AL133481.1,
AL136115.2, AL136131.2, AL136309.4, AL136982.7, AL137009.1, AL137060.3, AL137230.1, AL137784.2, AL138762.1, AL138831.2, AL138895.1, AL138916.1, AL138966.2, AL138995.1, AL139246.5, AL139286.2, AL139288.1, AL139384.2, AL139412.1, AL139424.1, AL157392.5, AL157400.5, AL157813.1, AL157888.1, AL157904.1,
AL158151.3, AL158211.3, AL160291.1, AL160313.1, AL160411.1, AL161668.1, AL161772.1, AL161937.1, AL162171.1, AL162258.2, AL162311.3, AL162412.1, AL162497.1, AL162713.1, AL163953.1, AL353708.1, AL353708.3, AL353732.1, AL353771.1, AL353801.3, AL353803.4, AL354707.1, AL354813.1, AL354892.1, AL354919.2,
AL355490.2, AL355803.1, AL356310.1, AL356441.1, AL356488.2, AL356859.1, AL357033.3, AL357127.1, AL357314.1, AL358472.4, AL358473.1, AL358933.1, AL359182.1, AL359317.1, AL359397.1, AL359710.1, AL359745.1, AL359881.3, AL360270.3, AL365295.1, AL365436.2, AL390066.1, AL390778.2, AL390866.1, AL391069.3,
AL391262.1, AL392046.1, AL392172.1, AL442128.2, AL445685.1, AL449423.1, AL450267.1, AL450344.3, AL450992.1, AL451085.1, AL512288.1, AL512488.1, AL512604.3, AL513211.1, AL513320.1, AL513542.1, AL583722.1, AL583722.2, AL590714.1, AL590822.1, AL591845.1, AL592146.1, AL592295.4, AL596442.2, AL645608.2,
AL645608.5, AL645608.8, AL645941.1, AL645941.3, AL662844.3, AL662844.4, AL663074.1, AL713965.1, AL844908.1, AL844908.2, AL928654.2, ALAD, ALAS1, ALCAM, ALDH16A1, ALDH18A1, ALDH1A2, ALDH1A3, ALDH1A3-AS1, ALDH1L2, ALDH2, ALDH3A2, ALDH3B1, ALDH4A1, ALDH7A1,
ALDOA, ALDOC, ALG1, ALG10B, ALG11, ALG12, ALG13, ALG14, ALG2, ALG3, ALG5, ALG6, ALG8, ALG9, ALKBH2, ALKBH4, ALKBH5, ALKBH6, ALKBH7, ALKBH8, ALOX12B, ALOX12P2, ALOX15, ALOX5, ALOXE3,
ALS2CL, ALYREF, AMACR, AMD1, AMDHD1, AMDHD2, AMFR, AMIGO2, AMIGO3, AMMECR1, AMMECR1L, AMOTL1, AMOTL2, AMPD2, AMPD3, AMZ2, AMZ2P1, ANAPC10, ANAPC11, ANAPC16, ANAPC2, ANAPC4, ANAPC5, ANG, ANGEL2,
ANGPT2, ANGPTL6, ANK1, ANK2, ANK3, ANKDD1A, ANKEF1, ANKH, ANKHD1, ANKHD1-DT, ANKHD1-EIF4EBP3, ANKIB1, ANKK1, ANKLE2, ANKMY1, ANKMY2, ANKRD10, ANKRD11, ANKRD11-AS2, ANKRD12, ANKRD13A, ANKRD13B, ANKRD13D, ANKRD16, ANKRD17,
ANKRD17-DT, ANKRD19P, ANKRD20A5P, ANKRD23, ANKRD24, ANKRD26, ANKRD31, ANKRD33B, ANKRD35, ANKRD36, ANKRD36B, ANKRD36C, ANKRD37, ANKRD40, ANKRD42, ANKRD42-DT, ANKRD46, ANKRD49, ANKRD50, ANKRD52, ANKRD54, ANKRD6, ANKRD63, ANKRD65, ANKRD7,
ANKRD9, ANKS1A, ANKS6, ANKZF1, ANLN, ANO10, ANO4, ANO6, ANO9, ANP32A, ANP32B, ANP32E, ANTKMT, ANTXR2, ANXA11, ANXA2, ANXA2R-AS1, ANXA3, ANXA4, ANXA5, ANXA6, ANXA7, ANXA8L1, AOPEP, AP000347.2,
AP000697.1, AP000757.2, AP000769.2, AP000879.2, AP000892.1, AP000894.4, AP000911.1, AP000936.1, AP001062.2, AP001107.3, AP001160.2, AP001267.4, AP001412.1, AP001432.1, AP001437.1, AP001453.1, AP001476.1, AP002433.1, AP002478.2, AP003068.1, AP003068.3, AP003119.3, AP003419.2, AP003419.3, AP004609.1,
AP005137.2, AP005264.1, AP005329.3, AP006287.2, AP006621.4, AP1AR, AP1B1, AP1G1, AP1G2, AP1M1, AP1M2, AP1S1, AP1S3, AP2A1, AP2A2, AP2B1, AP2M1, AP2S1, AP3B1, AP3D1, AP3M1, AP3S1, AP3S2, AP4B1, AP4E1,
AP4M1, AP5B1, AP5M1, AP5S1, AP5Z1, APAF1, APBA1, APBB1, APBB2, APBB3, APC, APC2, APEH, APEX2, APH1A, APH1B, API5, APIP, APLF, APLNR, APLP1, APLP2, APMAP, APOBEC3D, APOBEC3F,
APOBEC3G, APOC2, APOE, APOL2, APOLTP, APOO, APP, APP-DT, APPBP2, APPL1, APPL2, APRT, APTR, APTX, AQP1, AQP11, AQP3, AQP6, AQP7, AQR, ARAP1, ARAP1-AS2, ARAP2, ARAP3, ARB2A,
ARC, ARCN1, ARF1, ARF4, ARF5, ARFGAP1, ARFGAP2, ARFGAP3, ARFGEF1, ARFGEF1-DT, ARFGEF2, ARFIP1, ARFIP2, ARFRP1, ARG2, ARHGAP1, ARHGAP10, ARHGAP11A, ARHGAP11B-DT, ARHGAP12, ARHGAP21, ARHGAP22, ARHGAP23, ARHGAP24, ARHGAP27,
ARHGAP29, ARHGAP29-AS1, ARHGAP31, ARHGAP31-AS1, ARHGAP32, ARHGAP33, ARHGAP4, ARHGAP40, ARHGAP45, ARHGAP8, ARHGDIA, ARHGEF1, ARHGEF10, ARHGEF10L, ARHGEF12, ARHGEF16, ARHGEF18, ARHGEF19, ARHGEF2, ARHGEF2-AS2, ARHGEF25, ARHGEF28, ARHGEF3, ARHGEF37, ARHGEF39,
ARHGEF4, ARHGEF4-AS1, ARHGEF40, ARHGEF6, ARHGEF7-AS2, ARID1A, ARID1B, ARID3A, ARID3B, ARID3C, ARID4A, ARID4B, ARID5A, ARK2C, ARK2N, ARL13B, ARL14EP, ARL14EPL, ARL15, ARL16, ARL2BP, ARL3, ARL4A, ARL4C, ARL4D,
ARL5AP3, ARL6, ARL6IP1, ARL6IP4, ARL8A, ARMC10, ARMC2, ARMC3, ARMC5, ARMC6, ARMC8, ARMC9, ARMH1, ARMH3, ARMH4, ARNT, ARNT2, ARNT2-DT, ARPC1A, ARPC2, ARPC4, ARPC4-TTLL3, ARPC5, ARPC5L, ARPP19,
ARRB1, ARRDC1, ARRDC1-AS1, ARRDC2, ARRDC3, ARSA, ARSB, ARSG, ARSJ, ARSK, ART5, ARV1, ARVCF, ASAH1, ASAP1, ASAP2, ASAP3, ASB1, ASB10, ASB16-AS1, ASB2, ASB8, ASCC1, ASCC2, ASCC3,
ASF1A, ASF1B, ASGR1, ASH2L, ASL, ASNS, ASNSD1, ASPDH, ASPG, ASPH, ASPHD1, ASPNAT, ASPSCR1, ASRGL1, ASS1, ASS1P9, ASTE1, ASTN2, ASXL1, ATAD1, ATAD2, ATAD2B, ATAD3A, ATAD3B, ATAD5,
ATAT1, ATE1, ATF1, ATF2, ATF4, ATF6, ATF6-DT, ATF7, ATF7-NPFF, ATF7IP2, ATG10, ATG101, ATG12, ATG13, ATG14, ATG16L1, ATG16L2, ATG2A, ATG3, ATG4B, ATG4D, ATG5, ATG7, ATG9A, ATIC,
ATL1, ATL2, ATL3, ATMIN, ATN1, ATOH8, ATOSB, ATOX1, ATP11A, ATP11C, ATP12A, ATP13A2, ATP13A3, ATP13A4, ATP1A1, ATP1A1-AS1, ATP1A3, ATP1B1, ATP1B3, ATP23, ATP2A1, ATP2A1-AS1, ATP2A2, ATP2A3, ATP2B1,
ATP5F1A, ATP5F1D, ATP5MC1, ATP5MC2, ATP5MC3, ATP5MF, ATP5MF-PTCD1, ATP5MJ, ATP5MK, ATP5PB, ATP5PF, ATP5PO, ATP6AP2, ATP6V0A1, ATP6V0B, ATP6V0C, ATP6V0D1, ATP6V0D1-DT, ATP6V0E1, ATP6V0E2, ATP6V0E2-AS1, ATP6V1B1-AS1, ATP6V1C1, ATP6V1C2, ATP6V1E2,
ATP6V1F, ATP6V1G2, ATP6V1G2-DDX39B, ATP7A, ATP7B, ATP8A1, ATP8B1, ATP8B2, ATP8B3, ATP9A, ATP9B, ATPAF1, ATPSCKMT, ATR, ATRAID, ATRN, ATRNL1, ATXN1, ATXN2, ATXN2-AS, ATXN2L, ATXN3, ATXN7, ATXN7L1, ATXN7L2,
ATXN7L3, AUH, AURKAIP1, AVPR2, AXIN2, AXL, AZGP1P2, AZI2, AZIN1, AZIN2, B2M, B3GALNT1, B3GALNT2, B3GALT4, B3GALT5, B3GALT5-AS1, B3GALT6, B3GALT9, B3GAT3, B3GNT2, B3GNT3, B3GNT4, B3GNT5, B3GNT8, B4GALNT1,
B4GALNT3, B4GALNT4, B4GALT2, B4GALT3, B4GALT4, B4GALT5, B4GALT6, B4GALT7, B4GAT1, B4GAT1-DT, B9D1, BABAM1, BABAM2, BACC1, BACE1, BAD, BAG3, BAG5, BAG6, BAHCC1, BAHD1, BAIAP2, BAIAP2-DT, BAIAP2L1, BAIAP3,
BAMBI, BANF1, BANP, BAP1, BARHL1, BARX2, BASP1, BATF3, BAX, BAZ1A, BAZ1B, BAZ2A, BAZ2B, BBC3, BBIP1, BBLN, BBOF1, BBS1, BBS12, BBS2, BBS4, BBS7-DT, BBS9, BBX, BCAM,
BCAN-AS2, BCAP29, BCAR1, BCAR3, BCAS3, BCAT2, BCCIP, BCDIN3D-AS1, BCKDHB, BCKDK, BCL11A, BCL11B, BCL2, BCL2L1, BCL2L11, BCL2L12, BCL3, BCL6B, BCL7A, BCL7B, BCL7C, BCL9, BCL9L, BCO1, BCOR,
BCORL1, BCR, BCRP2, BCRP8, BCS1L, BDH1, BDKRB2, BDNF, BDP1, BEAN1, BECN1, BEND3, BEND6, BEND7, BEST3, BET1L, BEX3, BFAR, BFSP1, BHLHA15, BHLHE40, BHLHE40-AS1, BICD1, BICD2, BICDL1,
BICDL2, BICRA, BICRAL, BID, BIK, BIN1, BIN3, BIRC3, BIRC5, BIRC7, BIVM, BKGD, BLACAT1, BLCAP, BLMH, BLOC1S1, BLOC1S2, BLOC1S3, BLOC1S5, BLOC1S5-TXNDC5, BLOC1S6, BLTP2, BLTP3B-DT, BMAL1, BMAL2,
BMERB1, BMF, BMI1, BMP1, BMP2, BMP2K, BMP2K-DT, BMP4, BMP6, BMP7, BMP8B, BMPER, BMPR1A, BMPR2, BNIP3L, BOC, BOD1, BOD1L1, BOLA1, BOLA3, BOLA3-DT, BOP1, BORA, BORCS5, BORCS8,
BPHL, BPNT1, BPNT2, BPTF, BRAF, BRAP, BRAT1, BRCA1, BRCA2, BRCC3, BRD1, BRD10, BRD2, BRD3, BRD3OS, BRD4, BRD9, BRD9P1, BRDT, BRF1, BRF2, BRI3, BRIX1, BRME1, BRMS1,
BROX, BRPF1, BRPF3, BRSK1, BRSK2, BRWD1, BSG, BSN, BSN-DT, BSPRY, BTBD1, BTBD19, BTBD2, BTBD3, BTBD6, BTBD7, BTBD8, BTBD9, BTC, BTD, BTF3, BTF3L4, BTG1, BTG2-DT, BTK,
BTN1A1, BTNL12P, BTNL9, BTRC, BUB3, BUD13, BUD13-DT, BUD23, BX255925.1, BX284668.6, BX322234.2, BZW1, BZW1-AS1, BZW2, C10orf62, C10orf88, C10orf88B, C10orf95-AS1, C11orf24, C11orf52, C11orf65, C11orf68, C11orf71, C11orf91, C11orf98,
C12orf43, C12orf57, C12orf75, C12orf76, C14orf93, C15orf61, C15orf62, C16orf46, C16orf89, C16orf95, C16orf95-DT, C17orf113, C17orf114, C17orf58, C17orf75, C18orf32, C18orf54, C19orf12, C19orf25, C19orf38, C19orf48P, C19orf53, C19orf73, C19orf81, C1GALT1C1,
C1GALT1C1L, C1orf105, C1orf159, C1orf167, C1orf174, C1orf21, C1orf21-DT, C1orf210, C1orf216, C1orf220, C1orf35, C1orf50, C1orf52, C1orf53, C1QBP, C1QL1, C1QL4, C1QTNF1, C1QTNF12, C1QTNF2, C1QTNF6, C1RL, C1RL-AS1, C2, C20orf141,
C21orf58, C22orf46P, C2CD2L, C2CD3, C2CD4A, C2CD4C, C2CD5, C2orf15, C2orf68, C2orf72, C2orf76, C2orf92, C3orf18, C3orf38, C3orf52, C3orf80, C4orf33, C4orf36, C4orf46, C5AR1, C5orf15, C5orf34, C5orf63, C6orf120, C6orf132,
C6orf136, C6orf141, C6orf47, C6orf62, C7orf25, C8G, C8orf33, C8orf58, C8orf76, C8orf82, C9, C9orf163, C9orf43, C9orf78, C9orf85, CA11, CA12, CA13, CA15P1, CA2, CAAP1, CAB39, CAB39L, CABCOCO1, CABIN1,
CABLES1, CABLES2, CABP1, CABP1-DT, CACHD1, CACNA1A, CACNA1D, CACNA1G, CACNA1G-AS1, CACNA1H, CACNA2D3, CACNA2D4, CACNB1, CACNB2, CACNB3, CACNB4, CACNG2, CACNG6, CACNG7, CACNG8, CACTIN, CACTIN-AS1, CACUL1, CAD, CALB2,
CALCA, CALCOCO1, CALCOCO2, CALHM2, CALHM3, CALM1, CALM2, CALM3, CALR, CALU, CAMK1, CAMK1D, CAMK2A, CAMK2B, CAMK2G, CAMK2N1, CAMK2N2, CAMK4, CAMKK2, CAMKMT, CAMSAP1, CAMSAP3, CAMTA1, CAMTA2, CAND1,
CANX, CAP1, CAP1P2, CAP2, CAPG, CAPN1, CAPN1-AS1, CAPN12, CAPN2, CAPN5, CAPN7, CAPN8, CAPNS1, CAPRIN1, CAPS, CAPS2, CAPZA1, CAPZA2, CAPZB, CARD10, CARD8, CARD8-AS1, CARD9, CARHSP1, CARHSP1-DT,
CARM1, CARMIL1, CARMIL2, CARNMT1, CARNS1, CARS1, CARS2, CASC2, CASC3, CASK, CASKIN2, CASP2, CASP6, CASP7, CASP8, CASP9, CAST, CASTOR1, CASTOR2, CASTOR3P, CASZ1, CAT, CATIP, CATSPER1, CATSPER2P1,
CATSPERD, CATSPERG, CATSPERQ, CAV1, CAV2, CAV2-DT, CAVIN3, CBARP, CBFA2T3, CBFB, CBL, CBLL1, CBLL1-AS1, CBLN3, CBR3, CBR3-AS1, CBX1, CBX2, CBX3, CBX3P2, CBX4, CBX5, CBX7, CBX8, CBY3,
CC2D1A, CC2D1B, CC2D2A, CC2D2B, CCAR2, CCDC102A, CCDC102B, CCDC106, CCDC107, CCDC110, CCDC112, CCDC117, CCDC12, CCDC120, CCDC122, CCDC125, CCDC127, CCDC134, CCDC136, CCDC137, CCDC14, CCDC142, CCDC148, CCDC149, CCDC15,
CCDC150, CCDC154, CCDC157, CCDC159, CCDC162P, CCDC163, CCDC171, CCDC177, CCDC186, CCDC194, CCDC24, CCDC3, CCDC30, CCDC33, CCDC34, CCDC38, CCDC40, CCDC42, CCDC43, CCDC47, CCDC51, CCDC57, CCDC59, CCDC61, CCDC63,
CCDC66, CCDC68, CCDC7, CCDC71, CCDC71L, CCDC74BP1, CCDC77, CCDC78, CCDC83, CCDC85C, CCDC86, CCDC88A, CCDC88B, CCDC88C, CCDC88C-DT, CCDC9, CCDC90B, CCDC91, CCDC92, CCDC92B, CCDC97, CCHCR1, CCL2, CCL3-AS1, CCM2,
CCM2L, CCN1, CCNB1, CCNB1IP1, CCNC, CCND1, CCND3, CCNE1, CCNE2, CCNF, CCNG1, CCNG2, CCNH, CCNI, CCNI2, CCNJ, CCNJL, CCNL1, CCNL2, CCNO, CCNO-DT, CCNP, CCNQ, CCNT2, CCNY,
CCNYL1, CCNYL2, CCPG1, CCR10, CCR3, CCS, CCSAP, CCSER2, CCT3, CCT4, CCT5, CCT6A, CCT7, CCT8, CCZ1, CCZ1B, CCZ1P1, CD101-AS1, CD109, CD109-AS1, CD151, CD177, CD19, CD24, CD274,
CD276, CD2BP2, CD320, CD33, CD47, CD55, CD59, CD63, CD63-AS1, CD68, CD72, CD80, CD81, CD81-AS1, CD8A, CD9, CD99, CD99L2, CD99P1, CDA, CDAN1, CDC14A, CDC14B, CDC16, CDC20,
CDC20-DT, CDC20B, CDC25A, CDC25B, CDC25C, CDC34, CDC37, CDC37L1, CDC37L1-DT, CDC40, CDC42, CDC42BPA, CDC42BPB, CDC42BPG, CDC42EP3, CDC42EP4, CDC42SE1, CDC42SE2, CDC50A, CDC6, CDC73, CDCA3, CDCA7, CDCA7L, CDCA8,
CDCP1, CDH13-AS2, CDH22, CDH24, CDH26, CDH3, CDH3-AS1, CDHR2, CDHR3, CDIN1, CDIP1, CDIPT, CDIPTOSP, CDK1, CDK10, CDK11A, CDK13, CDK14, CDK18, CDK20, CDK2AP1, CDK2AP2, CDK3, CDK4, CDK5,
CDK5R1, CDK5R2, CDK5RAP1, CDK5RAP2, CDK5RAP3, CDK6, CDK6-AS1, CDK9, CDKAL1, CDKL1, CDKL2, CDKL3, CDKL5, CDKN1B, CDKN1C, CDKN2A, CDKN2AIP, CDKN2B-AS1, CDKN2C, CDNF, CDON, CDPF1, CDR2, CDR2-DT, CDRT15P3,
CDS1, CDS2, CDT1, CDV3, CDYL, CDYL-AS1, CEACAM7, CEBPA, CEBPA-DT, CEBPG, CECR2, CELF1, CELF4, CELF5, CELSR1, CELSR2, CELSR3, CEMIP2, CEND1, CENPA, CENPB, CENPBD1P, CENPE, CENPH, CENPM,
CENPN, CENPO, CENPP, CENPS, CENPS-CORT, CENPT, CENPV, CENPX, CEP104, CEP112, CEP120, CEP126, CEP128, CEP131, CEP135, CEP152, CEP162, CEP164, CEP164P1, CEP170, CEP170B, CEP19, CEP250, CEP43, CEP55,
CEP57, CEP68, CEP70, CEP72, CEP76, CEP78, CEP83, CEP83-DT, CEP85, CEP89, CEP95, CEPT1, CERCAM, CERK, CEROX1, CERS4, CERS5, CERS6, CES2, CES3, CETN3, CETN3-AS1, CFAP119, CFAP157, CFAP184,
CFAP20, CFAP206, CFAP20DC, CFAP210, CFAP221, CFAP251, CFAP263, CFAP276, CFAP298, CFAP298-TCP10L, CFAP410, CFAP418, CFAP43, CFAP46, CFAP52, CFAP54, CFAP61, CFAP65, CFAP69, CFAP73, CFAP74, CFAP77, CFAP96, CFAP97, CFAP97D1,
CFAP99, CFD, CFDP1, CFL1, CFL1P1, CFLAR, CGB2, CGB7, CGGBP1, CGN, CGNL1, CGREF1, CGRRF1, CHAC1, CHAF1B, CHAMP1, CHCHD1, CHCHD3, CHCHD4, CHCHD6, CHCT1, CHD1, CHD2, CHD4, CHD5,
CHD6, CHD7, CHD8, CHD9, CHDH, CHEK1, CHEK2, CHERP, CHIC2, CHID1, CHILL1, CHKB, CHKB-CPT1B, CHKB-DT, CHML, CHMP1A, CHMP1B, CHMP2A, CHMP2B, CHMP3, CHMP4A, CHMP4B, CHMP4C, CHMP6, CHN1,
CHN2, CHP1, CHPF, CHPF2, CHRAC1, CHRD, CHRM1-AS1, CHRNA7, CHRNB1, CHRNB2, CHRNB4, CHROMR, CHST1, CHST11, CHST12, CHST13, CHST15, CHST6, CHSY1, CHTF8, CHUK, CHURC1-FNTB, CIAO1, CIAO2A, CIAO2B,
CIAO3, CIAPIN1, CIB2, CIBAR1, CIBAR1-DT, CIC, CICP12, CIDECP1, CILK1, CILP2, CIMAP1B, CIMIP2C, CIMIP5, CIMIP6, CIP2A, CIRBP, CIRSR, CISD1, CISD2, CISD3, CISH, CIT, CITED2, CITED4, CIZ1,
CKAP2, CKAP2-DT, CKAP4, CKAP5, CKB, CKLF, CKLF-CMTM1, CKM, CKMT2-AS1, CKS2, CLASP2, CLASRP, CLBA1, CLCF1, CLCN2, CLCN3, CLCN5, CLCN6, CLCN7, CLCNKA, CLCNKB, CLDN1, CLDN10, CLDN12, CLDN14-AS1,
CLDN16, CLDN2, CLDN23, CLDN4, CLDN6, CLDN7, CLDND1, CLDND2, CLEC19A, CLEC2D, CLEC4OP, CLGN, CLIC1, CLIC3, CLIC4, CLIC5, CLIP2, CLIP4, CLK1, CLK2, CLK3, CLK4, CLMAT3, CLMB, CLN5,
CLN6, CLN8, CLN8-AS1, CLNS1A, CLOCK, CLP1, CLPB, CLPP, CLPS, CLPSL2, CLPTM1, CLPTM1L, CLTA, CLTB, CLTC, CLTCL1, CLU, CLUH, CLUL1, CMBL, CMC1, CMC2, CMC4, CMIP, CMTM3,
CMTM8, CMTR2, CNBD2, CNBP, CNDP2, CNEP1R1, CNGA1, CNGA4, CNIH2, CNIH3, CNN1, CNN3, CNNM2, CNOT10, CNOT11, CNOT12, CNOT4, CNOT6L, CNOT8, CNOT9, CNP, CNPPD1, CNPY1, CNTD1, CNTFR-AS1,
CNTNAP2, CNTNAP3B, CNTRL, CNTROB, COA1, COA3, COA4, COA5, COA6, COA6-AS1, COA7, COA8, COASY, COCH, COG1, COG2, COG4, COG8, COIL, COL12A1, COL13A1, COL16A1, COL17A1, COL18A1, COL1A1,
COL20A1, COL22A1, COL23A1, COL26A1, COL4A2, COL4A3, COL4A4, COL5A3, COL6A1, COL6A4P1, COL7A1, COL9A2, COL9A3, COLGALT1, COMMD1, COMMD10, COMMD2, COMMD3, COMMD3-BMI1, COMMD5, COMMD6, COMMD7, COMT, COMTD1, COP1,
COPB2, COPB2-DT, COPE, COPG1, COPG2, COPRS, COPS2, COPS3, COPS5, COPS6, COPS7A, COPS7B, COPS8, COPS8-DT, COPS9, COQ10A, COQ10B, COQ2, COQ5, COQ6, COQ7, COQ7-DT, COQ8B, COQ9, CORO1A,
CORO1B, CORO1C, CORO2A, CORO6, CORO7, CORO7-PAM16, COTL1, COX10, COX10-DT, COX11, COX15, COX16, COX19, COX20, COX4I1, COX5A, COX5B, COX6A1, COX6B1, COX6C, COXFA4, COXFA4L2, COXFA4L3, CP, CPA5,
CPA6, CPAMD8, CPAP, CPD, CPE, CPEB2, CPEB2-DT, CPEB3, CPED1, CPLANE2, CPLX1, CPLX2, CPLX3, CPM, CPNE1, CPNE2, CPNE4, CPNE5, CPNE7, CPNE8, CPPED1, CPQ, CPSF1, CPSF4, CPSF6,
CPSF7, CPT2, CPTP, CPVL, CR2, CRABP2, CRACD, CRACDL, CRACR2A, CRACR2B, CRAMP1, CRAT, CRBN, CRCP, CREB3, CREB3L4, CREB5, CREBBP, CREBL2, CREBRF, CREBZF, CREG2, CRELD1, CRELD2, CREM,
CRHR1, CRIM1, CRIP1, CRIP2, CRIPT, CRISPLD2, CRK, CRKL, CRLF1, CRLF3, CRNKL1, CROCC, CROCC2, CROCCP2, CROCCP3, CRTC1, CRTC3, CRYBA1, CRYBB2P1, CRYBG1, CRYBG2, CRYBG3, CRYL1, CRYM, CRYZ,
CRYZL1, CRYZL2P, CRYZL2P-SEC16B, CS, CSAD, CSGALNACT1, CSGALNACT2, CSGALNACT2-DT, CSK, CSKMT, CSNK1A1, CSNK1D, CSNK1E, CSNK1G2, CSNK2A2, CSNK2B, CSPG4, CSPG5, CSPP1, CSRNP1, CSRNP2, CSRP1, CSRP1-AS1, CSRP2, CST9,
CSTB, CSTF2, CT62, CT70, CT75, CTBP1, CTBP1-DT, CTBP2, CTBS, CTCF, CTDNEP1, CTDP1, CTDP1-DT, CTDSP1, CTDSP2, CTDSPL, CTHRC1, CTIF, CTNNA1, CTNNA1-AS1, CTNNB1, CTNNBIP1, CTNS, CTPS1, CTPS2,
CTR9, CTRB2, CTSA, CTSB, CTSC, CTSD, CTSH, CTSO, CTSZ, CTTNBP2, CTU1, CTU2, CTXN1, CUEDC1, CUEDC2, CUL2, CUL3, CUL4A, CUL4B, CUL7, CUL9, CUTA, CUTC, CUX1, CUZD1,
CWC22, CWC25, CXADR, CXCL1, CXCL12, CXCL16, CXCL2, CXCL3, CXCR4, CXXC1, CXXC5, CYB561, CYB561A3, CYB561D1, CYB561D2, CYB5A, CYB5D1, CYB5D2, CYB5R2, CYB5R3, CYB5R4, CYBA, CYBC1, CYC1, CYFIP1,
CYFIP2, CYGB, CYLD, CYP1A1, CYP1B1, CYP20A1, CYP24A1, CYP26B1, CYP27B1, CYP2E1, CYP2J2, CYP2R1, CYP2S1, CYP39A1, CYP46A1, CYP4F11, CYP4F12, CYP4F22, CYP4F3, CYP4F36P, CYP4V2, CYREN, CYRIB, CYS1, CYSRT1,
CYSTM1, CYTH1, CZIB, CZIB-DT, D2HGDH, DAB1, DAB2, DAB2IP, DACT3-AS1, DAG1, DAGLA, DAGLB, DALRD3, DANCR, DAND5, DANT2, DAP, DAP-DT, DAP3, DAPK1, DAPK2, DAPK3, DARS1-AS1, DAXX, DAZAP1,
DBF4, DBI, DBIL5P, DBN1, DBNDD1, DBNDD2, DBNL, DBP, DBT, DCAF10, DCAF11, DCAF13, DCAF15, DCAF17, DCAF4, DCAF5, DCAF6, DCAF7, DCAF8, DCAKD, DCBLD1, DCDC1, DCK, DCLK1, DCLK2,
DCLRE1B, DCLRE1C, DCP1A, DCP1B, DCP2, DCST2, DCTN1, DCTN5, DCTN6-DT, DCUN1D2, DCUN1D3, DCUN1D4, DCUN1D5, DCXR, DCXR-DT, DDB1, DDHD1, DDHD1-DT, DDHD2, DDI2, DDIT3, DDIT4, DDIT4-AS1, DDIT4L, DDN,
DDN-AS1, DDO, DDOST, DDR1, DDX1, DDX10, DDX11, DDX11-AS1, DDX11L17, DDX11L5, DDX17, DDX18, DDX19A, DDX19A-DT, DDX19B, DDX21, DDX24, DDX31, DDX39B, DDX39B-AS1, DDX3X, DDX41, DDX42, DDX46, DDX49,
DDX5, DDX50, DDX51, DDX52, DDX54, DDX55, DDX56, DDX6, DDX60L, DEAF1, DECR2, DEDD, DEDD2, DEF6, DEF8, DEGS1, DEK, DELE1, DENND10, DENND1A, DENND1B, DENND1C, DENND2B, DENND2D, DENND3,
DENND3-AS1, DENND4B, DENND4C, DENND5A, DENND6A, DENND6A-DT, DENND6B, DENR, DEPDC1B, DEPDC4, DEPDC5, DEPDC7, DEPP1, DERA, DERL2, DESI2, DET1, DEXI, DFFB, DGAT1, DGAT2, DGAT2-DT, DGCR2, DGCR5-1, DGCR6L,
DGKA, DGKD, DGKE, DGKH, DGKQ, DGKZ, DGLUCY, DHCR24, DHCR7, DHCR7-DT, DHDDS, DHDH, DHODH, DHPS, DHRS1, DHRS12, DHRS13, DHRS3, DHRS4, DHRS4-AS1, DHRS4L1, DHRS4L2, DHRS7, DHX16, DHX30,
DHX32, DHX34, DHX35, DHX36, DHX37, DHX8, DHX9, DIABLO, DIAPH1, DIAPH1-AS1, DICER1, DICER1-AS1, DIDO1, DIMT1, DIO3, DIO3OS, DIP2A, DIPK1A, DIPK2A, DIRAS2, DIRC3, DIS3L, DIS3L-AS1, DIS3L2, DISC1,
DISP3, DIXDC1, DKC1, DKFZP434A062, DKK1, DKK3, DKKL1, DLC1, DLD, DLEU2, DLG1, DLG1-AS1, DLG4, DLG5, DLGAP1-AS6, DLGAP4, DLGAP4-AS1, DLK2, DLL1, DLL4, DLST, DLX1, DLX2, DLX2-DT, DLX4,
DMAC2L, DMC1, DMGDH, DMKN, DMPK, DMTF1-AS1, DMTN, DMWD, DNA2, DNAAF1, DNAAF19, DNAAF3, DNAAF4, DNAAF4-CCPG1, DNAAF5, DNAAF9, DNAH2, DNAH7, DNAI1, DNAI3, DNAI4, DNAI7, DNAJA2, DNAJA2-DT, DNAJA3,
DNAJA4-DT, DNAJB1, DNAJB11, DNAJB12, DNAJB14, DNAJB2, DNAJB5, DNAJB8-AS1, DNAJB9, DNAJC1, DNAJC10, DNAJC11, DNAJC14, DNAJC16, DNAJC17, DNAJC19, DNAJC2, DNAJC21, DNAJC24, DNAJC28, DNAJC3, DNAJC3-DT, DNAJC4, DNAJC5, DNAJC7,
DNAJC9-AS1, DNAL1, DNAL4, DNASE1, DNASE1L1, DNER, DNHD1, DNM1, DNM1L, DNM2, DNMBP, DNMT1, DNMT3A, DNMT3B, DNPEP, DNPEP-AS1, DNPH1, DNTTIP1, DOC2A, DOC2B, DOCK1, DOCK11, DOCK3, DOCK4, DOCK5,
DOCK6, DOCK8, DOCK9, DOHH, DOK1, DOK4, DOK7, DOLK, DONSON, DORIP1, DOT1L, DOT1L-AS1, DPAGT1, DPCD, DPEP1, DPF1, DPF3, DPH1, DPH5, DPH5-DT, DPH6, DPH6-DT, DPH7, DPP3, DPP4,
DPP7, DPP9, DPY19L1, DPY19L3, DPY19L3-DT, DPY19L4, DPY30, DPYSL2, DPYSL4, DRAM1, DRAM2, DRAP1, DRAXIN, DRC10, DRC12, DRC4, DRC8, DRD1, DRG1, DRG2, DSCAML1, DSE, DSP, DSP-AS1, DST,
DSTN, DSTYK, DTL, DTNB, DTNBP1, DTWD1, DTWD2, DTX2, DTX3L, DTX4, DTYMK, DUBR, DUS1L, DUS3L, DUSP1, DUSP11, DUSP13B, DUSP14, DUSP16, DUSP18, DUSP2, DUSP28, DUSP3, DUSP4, DUSP5,
DUSP6, DUSP7, DUSP8, DVL1, DVL2, DXO, DYM, DYNC1I1, DYNC1I2, DYNC1LI1, DYNC2H1, DYNC2I1, DYNC2I2, DYNLL1, DYNLL2, DYNLL2-DT, DYNLRB1, DYNLT2, DYNLT2B, DYNLT3, DYRK1A, DYRK2, DYRK3, DYRK3-AS1, DYRK4,
DYSF, DZANK1, DZIP1L, DZIP3, E2F3, E2F5, E2F6, E2F7, E4F1, EARS2, EBAG9, EBF2, EBF3, EBF4, EBI3, EBLN3P, EBP, EBPL, ECD, ECE1, ECE2, ECHDC1, ECHDC2, ECHDC3, ECHS1,
ECI1, ECI2, ECI2-DT, ECPAS, ECSIT, EDAR, EDC3, EDC4, EDEM1, EDEM2, EDF1, EDN1, EDN2, EDRF1, EEA1, EED, EEF1A1, EEF1A1P23, EEF1A2, EEF1AKMT2, EEF1AKMT3, EEF1D, EEF1E1, EEF2, EEF2K,
EEFSEC, EEIG1, EEIG2, EEPD1, EFCAB14, EFCAB5, EFCAB6, EFCAB6-DT, EFCAB7, EFEMP2, EFHB, EFHD1, EFHD2, EFL1, EFNA2, EFNA3, EFNA5, EFNB2, EFR3B, EFTUD2, EGFL7, EGLN2, EGLN3, EGR2, EGR4,
EHBP1L1, EHD1, EHD2, EHD4, EHHADH, EHMT1, EI24, EID1, EID2B, EIF1, EIF1AD, EIF1AX, EIF1B, EIF2AK1, EIF2AK2, EIF2AK3-DT, EIF2AK4, EIF2B1, EIF2B2, EIF2B3, EIF2B5, EIF2D, EIF2S1, EIF2S3, EIF3B,
EIF3D, EIF3E, EIF3G, EIF3H, EIF3I, EIF3J, EIF3J-DT, EIF3K, EIF4A1, EIF4A2, EIF4A3, EIF4E, EIF4E2, EIF4ENIF1, EIF4G1, EIF4G2, EIF4G3, EIF4H, EIF5, EIF6, ELAC1, ELAC2, ELANE, ELAPOR1, ELAPOR2,
ELAVL1, ELF1, ELF2, ELF4, ELFN1-AS1, ELFN2, ELK1, ELK1P1, ELK3, ELL, ELL2, ELMO1, ELMO2, ELMO3, ELMOD1, ELMOD2, ELMOD3, ELN, ELN-AS1, ELOA, ELOA-AS1, ELOC, ELOVL1, ELOVL7, ELP1,
ELP2, ELP5, ELP6, EMC1, EMC1-AS1, EMC10, EMC2, EMC3, EMC6, EMD, EME1, EME2, EMID1, EMILIN2, EML1, EML2, EML3, EML5, EML6, EMP1, EMP3, EMX1, EN2, EN2-DT, ENC1
